PMC3102637-1471-2105-12-99-S2.XLSX-11 Sigpathways In AA P 0 001-Unnamed 72 TEAD1
Homo sapiens, Enrichr library Rummagene transcription factors

Study: PMC3102637
Set type: gene sets mined from supplementary tables of open-access papers
Resource: https://rummagene.com/

Genes (14):
CAMK2B, CAMK2D, F2RL1, ITGA10, ITGA2B, JMJD7-PLA2G4B, NFATC3, NOS1, PLA2G4B, PPP1CA, PRSS1, PRSS2, PRSS3, PRSS3P2
